Ostm1
Mus musculus, miEAA, miRTarBase mature

microRNAs (2):
- mmu-miR-140-5p
- mmu-miR-297a-5p
